Organism: Homo sapiens
Source: DoRothEA, low-confidence levels D and E
Confidence scale: A (highest, curated) to E (lowest, predicted from motifs or co-expression)

Confidence D, positive mode of regulation (499):
SRCIN1 ZC3H12A PRICKLE1 MCRIP2 HMGA1 ALDOA GPC1 TSGA10 PRKD3 TNK2 SLC38A1 RHBDD1 HMG20B RNF4 CBX4 RREB1 PCNT RAB26 JADE2 SRRM2 BCL2L1 ACOT7 LMBR1 NUCLEOLIN UROS
BANP KLC1 UQCC5 NEIL1 YWHAZ TSPAN4 NECAB3 CNIH2 FBXL12 PRPSAP1 UBE2J2 DIDO1 TASOR2 PHF23 ING5 ZBTB7A PFKFB3 TFAP2A FAT1 ABCB9 INTS6 SSBP4 TAGLN2 FAAP20 TPRA1
BACH1 CTBP2 ARID1A SNAP47 PDE7A MKNK2 ATXN2L PPP1R37 RAP1GAP BHLHE40 FBRSL1 KMT5A MAP2K3 CDC14B E2F3 CKB PITRM1 LIN7B PKMYT1 SIAH1 FANCC SOCS2 MYO1C GNB1 NFATC1
AIG1 PCYT2 SYNGAP1 BCL6 LARP1 BCL2L11 NOL4L EEF1D USP22 ADAM15 MTMR4 MIDN ING1 NSMCE4A DGKQ HSP90AB1 MXI1 ERCC1 ZBED5 ABCB6 LTBP4 COLGALT1 SYNCRIP HNRNPH1 ETS2
RAB40B KLC2 ATXN2 USF2 ANKRD12 HOXC9 IFT140 LMNA TESC SLC1A5 EHMT1 MAP3K12 HTRA2 SAMD11 RUSC1 ZCCHC2 AP1M1 PHF19 PLAGL1 BRD2 TLK1 TNPO1 SEPHS1 TBC1D24 USP20
PDE4A GABPB1 WIPI2 SLC38A10 AKAP1 AK4 TLE3 GAPDH EGLN2 PIK3R2 ARHGAP4 SATB2 AGRN HSD11B1L RPL15 FSCN1 BEND3 DCAF6 PRRC2B AP3B2 MGAT4B RTN4 TOP2B RARA ABHD12
HNRNPF ABCA2 AGAP1 RERE ARHGAP45 STMN3 DLX4 NHLRC4 GPR137 CDC42EP4 FASN HMGN2 GABBR1 ANXA11 KCNH2 FBXL5 ARVCF NGLY1 TRAPPC9 DOK4 CLTC CDC14A EP400P1 ST6GAL1 FIS1
EIF5 SP3 ICAM5 LRRC41 ZFP36L1 METRNL CCDC88B FADS1 C1orf167 RNF44 PCSK7 NKAIN1 MFSD11 MAZ CXXC5 P3H3 AXIN2 GATA2 MPC2 MYB RGS20 MED15 STX3 RAB3IL1 HNRNPL
LTBP3 SPHK1 VOPP1 HMGN1 DOK1 YY1 RANBP1 PIEZO1 MRPL34 RABL6 TANGO2 PSRC1 ACBD5 MEIS2 HRAS TSC2 ALDH1A2 MAP1S BRD3 PFKFB4 SPNS2 DDX5 AC005329.7 STC2 YPEL5
AGAP3 NR3C1 KCTD15 MNT AC074212.6 EEF1A1 PLEC SLC12A4 PFKL BBC3 DEDD2 PTCH1 RASSF1 TFEB TACC3 GNAS SAP130 CUX1 PTDSS2 ANXA2 ITPRID2 TLCD1 PARP16 ARID1B SRPK2
WDR81 NFIA HAPSTR1 LINC01089 PCGF5 UNKL NFIC FAM228B HDAC7 WEE1 IER2 RUNX1 CDC42EP3 KLF13 MATCAP2 TBC1D14 AC104534.3 SGMS1 PLPPR3 SMARCD3 KRT8 ARHGEF2 PBX3 PPP1R26 USP39
SGK3 GULP1 ELF2 HAGHL UBXN6 RNH1 HOOK2 GARNL3 TBCD HSPG2 POLR2H SLC2A4RG CDK13 MRPL36 SOD2 LDLR PCBP1 PTBP1 FUOM RANGAP1 CIC MAPK8IP3 CHLSN PCBP4 KIAA0319L
UCKL1 GPRC5C CIRBP BAIAP2 NFKB2 NIPSNAP2 MTA1 ISYNA1 ACD BAHCC1 PHKA2 ITGB1 UNC13D PPP1R16A POLR1D DGAT1 TRIP6 ZNF395 SLC4A2 CARM1 MAP4K5 ATP2A3 ZBTB25 SCYL1 HDAC5
HAGH CORO7 ARHGEF19 MBD3 ACTG1 RALGDS MCAM PITX1 ACHE SPECC1 E4F1 SYTL1 TXNDC5 DNM2 KDM4C RECQL4 CIAO3 MEPCE ZNF565 YWHAH FOXP1 CHD7 PCOLCE LZTR1 STARD10
SMARCA2 NADK PALS2 DNM1 INTS11 ZNF280D SFXN5 NR2F2 SOS1 MAD1L1 CLK3 HDAC11 GSE1 UBN1 ZBTB17 PLEKHA5 FRS3 PPIA ANP32A SZRD1 B3GNT5 UBE2D2 RNF170 ENO3 ZNF48
AOPEP PPFIA3 PNKP CTDSP1 FIBCD1 PDLIM7 ADSS1 RNF187 ACAP3 MTHFD1L SLC22A23 TXNRD1 FAM120A BCAR1 GCH1 SLC19A1 ZNF839 PAFAH1B1 UBC DBNDD2 ACYP2 MGAT1 MACROD1 KLHDC2 RBPJ
WHRN TGIF1 SEPTIN5 INO80E TCF25 PIGQ SLC52A2 MRPS2 KMT5B BMI1 GNB2 RPN1 PHLDB1 TRNP1 MFSD12 OAZ1 CDC34 SMS SQSTM1 ARHGDIA RGS14 ARHGAP22 PRKAR1A ADAP1 EHD1
LINC00963 MMS19 ARFGAP1 TRPT1 GRSF1 CPAMD8 ATP8B3 COMTD1 SLC6A8 NR4A1 PITPNM1 MEF2A RAD9A RPL10 OTUB1 CREBBP CHD9 ASPSCR1 TYK2 PSD MACF1 RASGRP2 DALRD3 FKBP8 SEPTIN9
ABCA7 MAST1 MRNIP MCM9 MAN2A2 RNF207 PTTG1IP SESTD1 RSRP1 VIM COG1 CAPG CARS2 EPS8L2 CYRIB EIF4A1 ZNF329 NR4A2 HERC3 HYMAI RAD51 PAK1 KDM2A PTMA ZNF398
TRIB2 NFIX CTSB DLC1 TCAF1 HIVEP1 URGCP NQO2 KANSL1 PDE8A RAB40C SIN3A ARHGAP21 GOLIM4 FLNA DAZAP1 SLC25A22 PLCD1 ARRDC3 SLC43A1 DOT1L BTBD2 OSBP2 RTEL1

Transcription factor: HMGN3 (high mobility group nucleosomal binding domain 3)
